Organism: Xenopus tropicalis
Source: Gene Ontology annotations
Aspect: biological process
Evidence codes: IBA biological aspect of ancestor; IEA electronic annotation

Genes annotated directly (1):
- atpsckmt (ATP synthase c subunit lysine N-methyltransferase): acts upstream of or within, IEA | involved in, IBA

GO term: positive regulation of sensory perception of pain
Any process that activates or increases the frequency, rate or extent of sensory perception of pain.
Identifier: GO:1904058
Synonyms: positive regulation of nociception; up regulation of nociception; up regulation of sensory perception of pain; up-regulation of nociception; up-regulation of sensory perception of pain; upregulation of nociception
Parent terms: is a positive regulation of nervous system process; is a regulation of sensory perception of pain
Regulates: positively regulates sensory perception of pain
